DN1p neuron
Drosophila melanogaster, Alliance of Genome Resources curated wild-type expression

Adult DN1 neuron with its soma in the dorsal posterior cell body rind (Reinhard et al., 2022). There are approximately 16 of these cells per hemisphere and they are heterogeneous (Reinhard et al., 2022; Reinhard et al., 2024). All of these cells innervate the posterior superior medial protocerebrum and superior lateral protocerebrum as well as the posterior ventromedial lateral horn and the dorsal posterior lateral protocerebrum (Reinhard et al., 2022). They are glutamatergic (Reinhard et al., 2024).

Identifier: FBbt:00007430
Synonyms: DN1p; posterior DN1 neuron
Parent terms: is a DN1 neuron; is a adult glutamatergic neuron

Genes expressed here (12):
- AstC (Allatostatin C): (adult stage, RNA in situ) PMID:30554904; (adult stage, immunohistochemistry) PMID:30554904
- Clk (Clock): (adult stage, in situ reporter) PMID:20362452; (adult stage, in situ reporter) PMID:24766812
- CNMa (CNMamide): (adult stage, in situ reporter) PMID:33740429; (adult stage, in situ reporter) PMID:35176227
- cry (cryptochrome): (adult stage, immunohistochemistry) PMID:18399544; (adult stage, in situ reporter) PMID:16856134; 1 more
- FMRFa (FMRFamide): (adult stage, in situ reporter) PMID:16856134
- Gfrl (Glial cell line-derived neurotrophic family receptor-like): (adult stage, in situ reporter) PMID:31856635
- gl (glass): (adult stage, immunohistochemistry) PMID:16856134
- nAChRalpha5 (nicotinic Acetylcholine Receptor alpha5): (adult stage, in situ reporter) PMID:33740429
- Pdfr (Pigment-dispersing factor receptor): (adult stage, in situ reporter) PMID:33740429; (adult stage, in situ reporter) PMID:31856635
- Pdp1 (PAR-domain protein 1): (adult stage, immunohistochemistry) PMID:16856134
- per (period): (adult stage, immunohistochemistry) PMID:16856134; (adult stage, in situ reporter) PMID:16856134
- tim (timeless): (adult stage, immunohistochemistry) PMID:16856134
